Set: DPY19L1
Species: Homo sapiens
Database: Enrichr library BioPlex 2017
Set type: proteins that physically interact with the named protein or belong to its complex
Resource: http://bioplex.hms.harvard.edu/

Genes (13):
- APLNR (apelin receptor)
- CD79B (CD79b molecule)
- CDRT15 (CMT1A duplicated region transcript 15)
- LDLRAD4 (low density lipoprotein receptor class A domain containing 4)
- LYPD3 (LY6/PLAUR domain containing 3)
- SCN3B (sodium voltage-gated channel beta subunit 3)
- SCNN1D (sodium channel epithelial 1 subunit delta)
- SEMA7A (semaphorin 7A (JohnMiltonHagen blood group))
- SLC22A9 (solute carrier family 22 member 9)
- TCTN2 (tectonic family member 2)
- THBS2 (thrombospondin 2)
- TNFRSF8 (TNF receptor superfamily member 8)
- UPK1A (uroplakin 1A)
